peripheral blood lymphocyte
Homo sapiens, Harmonizome dataset TISSUES Curated Tissue Protein Expression Evidence Scores

Peripheral blood lymphocytes are mature lymphocytes that circulate in the blood, rather than localising to organs, such as the spleen or lymph nodes. They comprise T cells, NK cells and B cells. (BRENDA Tissue and Enzyme Source Ontology, BTO_0004729)

Set type: tissue
Association: protein-tissue associations by integrating evidence from manual literature curation
Measurement: association by literature curation

Genes (27):
- APC (APC regulator of Wnt signaling pathway)
- CD82 (CD82 molecule)
- CFLAR (CASP8 and FADD like apoptosis regulator)
- CXCR4 (C-X-C motif chemokine receptor 4)
- FAS (Fas cell surface death receptor)
- FASTK (Fas activated serine/threonine kinase)
- HMGN2 (high mobility group nucleosomal binding domain 2)
- HSP90AA1 (heat shock protein 90 alpha family class A member 1)
- ICOSLG (inducible T cell costimulator ligand)
- IL13 (interleukin 13)
- IRAK3 (interleukin 1 receptor associated kinase 3)
- KIR3DL1 (killer cell immunoglobulin like receptor, three Ig domains and long cytoplasmic tail 1)
- KIR3DL2 (killer cell immunoglobulin like receptor, three Ig domains and long cytoplasmic tail 2)
- KTN1 (kinectin 1)
- LCK (LCK proto-oncogene, Src family tyrosine kinase)
- MKKS (MKKS centrosomal shuttling protein)
- NFATC1 (nuclear factor of activated T cells 1)
- NR1D2 (nuclear receptor subfamily 1 group D member 2)
- NRTN (neurturin)
- POU2AF1 (POU class 2 homeobox associating factor 1)
- SIPA1 (signal-induced proliferation-associated 1)
- SLC7A5 (solute carrier family 7 member 5)
- STAMBP (STAM binding protein)
- STAMBPL1 (STAM binding protein like 1)
- TNFRSF10D (TNF receptor superfamily member 10d)
- TSPAN7 (tetraspanin 7)
- UBE2D2 (ubiquitin conjugating enzyme E2 D2)
